Set: Increased Tumor Growth/Size MP:0003721
Species: Mus musculus
Database: Enrichr library MGI Mammalian Phenotype Level 4 2024
Set type: genes associated with a phenotype
Resource: http://www.informatics.jax.org/

Genes (41):
A4gnt Acot12 Adamts12 Apc B3gnt6 Bub1b Cd226 Cdkn2a Cxcl16 Cygb Fkbpl Gpr68 Gzma Hdac11 Icam1 Ifnar1 Ifnb1 Itgb3 Kit Klf10 Layn Lrg1 Map3k8 Mir122 Mki67
Nr4a1 Paqr3 Pdcd1lg2 Plcl1 Plk3 Postn Ppargc1a Prf1 Rnf19b Rras S1pr2 Sell Sparc Tgm2 Ticam1 Tnfsf10
